costo-chondral joint
Mus musculus, Alliance of Genome Resources curated wild-type expression

Identifier: EMAPA:36490
Parent terms: is a cartilaginous joint; is a joint of  rib; part of rib cage
Aspect: anatomical structure

Genes expressed here (1):
- Chrdl2 (chordin-like 2): (TS25, RNA in situ) PMID:14660436
